# decreased circulating aldosterone level

Organism: Mus musculus
Source: Mouse Genome Informatics, Mammalian Phenotype annotations of single-gene genotypes

decreased in the blood concentration of the hormone that is secreted by the adrenal cortex and regulates sodium conservation and potassium secretion in the distal renal tubule

Genes whose perturbation gives this phenotype (13):
- Tgfb1 (transforming growth factor, beta 1): Tgfb1<tm1.1Mki>/Tgfb1<tm1.1Mki> PMID:23503843
- Agt (angiotensinogen): Agt<tm1Afu>/Agt<tm1Afu> PMID:9507198
- Mc2r (melanocortin 2 receptor): Mc2r<tm1Dchi>/Mc2r<tm1Dchi> PMID:17989225
- Slc4a5 (solute carrier family 4, sodium bicarbonate cotransporter, member 5): Slc4a5<tm1.1Boet>/Slc4a5<tm1.1Boet> PMID:22082831
- Cyp11a1 (cytochrome P450, family 11, subfamily a, polypeptide 1): Cyp11a1<tm1Bcc>/Cyp11a1<tm1Bcc> PMID:12145347
- Pomc (pro-opiomelanocortin-alpha): Pomc<tm2Ute>/Pomc<tm2Ute> PMID:10470087
- Cyp2c23 (cytochrome P450, family 2, subfamily c, polypeptide 23): Cyp2c23<Gt(OST85045)Lex>/Cyp2c23<Gt(OST85045)Lex> PMID:22184322
- Slc5a2 (solute carrier family 5 (sodium/glucose cotransporter), member 2): Slc5a2<tm1Lex>/Slc5a2<tm1Lex> PMID:20616166
- Cyp11b2 (cytochrome P450, family 11, subfamily b, polypeptide 2): Cyp11b2<tm1Hsk>/Cyp11b2<tm1Hsk> PMID:15731365
- Hsd11b2 (hydroxysteroid 11-beta dehydrogenase 2): Hsd11b2<tm1Yko>/Hsd11b2<tm1Yko> PMID:10074485
- Wnk4 (WNK lysine deficient protein kinase 4): Wnk4<tm1Pfi>/Wnk4<tm1Pfi> PMID:22550170
- Scnn1b (sodium channel, nonvoltage-gated 1 beta): Scnn1b<tm1.1Ipt>/Scnn1b<tm1.1Ipt> PMID:10589691; Scnn1b<tm1.1Ipt>/Scnn1b<+> PMID:10589691
- Star (steroidogenic acute regulatory protein): Star<tm1Klp>/Star<tm1Klp> PMID:9326645

Identifier: MP:0002667
Synonyms: hypoaldosteronism; reduced circulating aldosterone level
Parent terms: is a decreased circulating mineralocorticoid level; is a abnormal circulating aldosterone level
